# DA3(WBbt:0004867)

Organism: Caenorhabditis elegans
Source: WormEnrichr library Anatomic Associations WormBase 2018
Set type: genes associated with an anatomical structure

Genes (10):
cho-1 ace-2 coq-8 cfi-1 crim-1 ptl-1 unc-17 dbl-1 unc-53 unc-129
